Relations of Homo sapiens UBE2D2 in MSigDB transcription factor motif sets, through Pathway Commons

UBE2D2 has its expression controlled by GATA1.